microRNA set: Tgm3
Species: Mus musculus
Database: miEAA, miRTarBase mature

microRNAs (4):
- mmu-miR-3098-5p
- mmu-miR-5107-5p
- mmu-miR-298-5p
- mmu-miR-3067-5p
